Cockayne spectrum with or without cerebrooculofacioskeletal syndrome
Homo sapiens, GenCC gene-disease validity submissions

Identifier: MONDO:0100506

Genes (1):
- ERCC6 (ERCC excision repair 6, chromatin remodeling factor): definitive (autosomal recessive, ClinGen) PMID:9150142 PMID:9443879; strong (autosomal recessive, PanelApp Australia) PMID:8566949 PMID:9443879
